Organism: Homo sapiens
Source: Enrichr library lncHUB lncRNA Co-Expression
Set type: genes whose expression correlates most with the named gene across public RNA-seq samples
Resource: https://amp.pharm.mssm.edu/lnchub/

Genes (100):
- ABRAXAS2 (abraxas 2, BRISC complex subunit)
- ADRA2A (adrenoceptor alpha 2A)
- AFAP1 (actin filament associated protein 1)
- AFG2A (AAA ATPase AFG2A)
- ALDH3B2 (aldehyde dehydrogenase 3 family member B2)
- ANTXR1 (ANTXR cell adhesion molecule 1)
- APIP (APAF1 interacting protein)
- ATE1 (arginyltransferase 1)
- ATOH1 (atonal bHLH transcription factor 1)
- B3GNT6 (UDP-GlcNAc:betaGal beta-1,3-N-acetylglucosaminyltransferase 6)
- B3GNT7 (UDP-GlcNAc:betaGal beta-1,3-N-acetylglucosaminyltransferase 7)
- C2CD4B (C2 calcium dependent domain containing 4B)
- C2CD4D (C2 calcium dependent domain containing 4D)
- CAPN5 (calpain 5)
- CAPRIN1 (cell cycle associated protein 1)
- CCDC60 (coiled-coil domain containing 60)
- CCL11 (C-C motif chemokine ligand 11)
- CCL24 (C-C motif chemokine ligand 24)
- CCR8 (C-C motif chemokine receptor 8)
- CIMIP2C (ciliary microtubule inner protein 2C)
- CLPB (ClpB family mitochondrial disaggregase)
- COL15A1 (collagen type XV alpha 1 chain)
- CRACR2A (calcium release activated channel regulator 2A)
- CREB3L1 (cAMP responsive element binding protein 3 like 1)
- CTBP2 (C-terminal binding protein 2)
- DCTPP1 (dCTP pyrophosphatase 1)
- EHF (ETS homologous factor)
- EPHB3 (EPH receptor B3)
- ERBB2 (erb-b2 receptor tyrosine kinase 2)
- FCGBP (Fc gamma binding protein)
- FER1L6 (fer-1 like family member 6)
- FFAR4 (free fatty acid receptor 4)
- FGF7 (fibroblast growth factor 7)
- FGFR2 (fibroblast growth factor receptor 2)
- FNDC1 (fibronectin type III domain containing 1)
- FOXA2 (forkhead box A2)
- FOXF1 (forkhead box F1)
- FOXP1 (forkhead box P1)
- FUT4 (fucosyltransferase 4)
- GMDS (GDP-mannose 4,6-dehydratase)
- GNL3L (G protein nucleolar 3 like)
- GPR152 (G protein-coupled receptor 152)
- GPRIN3 (GPRIN family member 3)
- GREM1 (gremlin 1, DAN family BMP antagonist)
- GRIN2D (glutamate ionotropic receptor NMDA type subunit 2D)
- ITGBL1 (integrin subunit beta like 1)
- JPH1 (junctophilin 1)
- KCNE3 (potassium voltage-gated channel subfamily E regulatory subunit 3)
- KRTCAP3 (keratinocyte associated protein 3)
- LEO1 (LEO1 component of Paf1/RNA polymerase II complex)
- LHFPL7 (LHFPL tetraspan subfamily member 7)
- LRP5 (LDL receptor related protein 5)
- LRRC26 (leucine rich repeat containing 26)
- MUC12 (mucin 12, cell surface associated)
- MUC2 (mucin 2, oligomeric mucus/gel-forming)
- MUSK (muscle associated receptor tyrosine kinase)
- MYO1E (myosin IE)
- NAT10 (N-acetyltransferase 10)
- NOXO1 (NADPH oxidase organizer 1)
- NR2F2 (nuclear receptor subfamily 2 group F member 2)
- NRARP (NOTCH regulated ankyrin repeat protein)
- NSMCE4A (NSE4A component of SMC5/6 complex)
- NXPE2 (neurexophilin and PC-esterase domain family member 2)
- ONECUT2 (one cut homeobox 2)
- PAQR4 (progestin and adipoQ receptor family member 4)
- PIWIL1 (piwi like RNA-mediated gene silencing 1)
- PKDCC (protein kinase domain containing, cytoplasmic)
- PLPP2 (phospholipid phosphatase 2)
- PODN (podocan)
- POLD3 (DNA polymerase delta 3, accessory subunit)
- POTEE (POTE ankyrin domain family member E)
- PRSS21 (serine protease 21)
- PRSS41 (serine protease 41)
- REG1A (regenerating family member 1 alpha)
- SACK1D (scaffolding CK1 anchoring protein D)
- SACK1E (scaffolding CK1 anchoring protein E)
- SAPCD2 (suppressor APC domain containing 2)
- SEC16A (SEC16 homolog A, endoplasmic reticulum export factor)
- SHB (SH2 domain containing adaptor protein B)
- SLC25A51 (solute carrier family 25 member 51)
- SP5 (Sp5 transcription factor)
- SPINK4 (serine peptidase inhibitor Kazal type 4)
- SRMS (src-related kinase lacking C-terminal regulatory tyrosine and N-terminal myristylation sites)
- SULF1 (sulfatase 1)
- SYNPO2 (synaptopodin 2)
- TACC2 (transforming acidic coiled-coil containing protein 2)
- TAF4 (TATA-box binding protein associated factor 4)
- TBC1D28 (TBC1 domain family member 28)
- TCN1 (transcobalamin 1)
- TMEM210 (transmembrane protein 210)
- TMEM214 (transmembrane protein 214)
- TNFRSF11A (TNF receptor superfamily member 11a)
- TNFSF15 (TNF superfamily member 15)
- TOR4A (torsin family 4 member A)
- TOX (thymocyte selection associated high mobility group box)
- UGGT1 (UDP-glucose glycoprotein glucosyltransferase 1)
- XPNPEP3 (X-prolyl aminopeptidase 3)
- ZC3HAV1L (ZC3HAV1 like)
- ZNF771 (zinc finger protein 771)
- ZPBP2 (zona pellucida binding protein 2)

Gene list: LINC01742
